Organism: Homo sapiens
Source: miEAA, miRWalk GO mature

microRNAs (63):
- hsa-let-7a-5p
- hsa-let-7b-5p
- hsa-let-7e-5p
- hsa-let-7g-5p
- hsa-miR-1-3p
- hsa-miR-100-5p
- hsa-miR-101-3p
- hsa-miR-106b-3p
- hsa-miR-10a-5p
- hsa-miR-1229-3p
- hsa-miR-124-3p
- hsa-miR-125b-5p
- hsa-miR-130b-3p
- hsa-miR-148b-3p
- hsa-miR-149-5p
- hsa-miR-150-5p
- hsa-miR-151a-3p
- hsa-miR-155-5p
- hsa-miR-15a-5p
- hsa-miR-15b-5p
- hsa-miR-16-5p
- hsa-miR-181a-5p
- hsa-miR-183-5p
- hsa-miR-186-5p
- hsa-miR-188-5p
- hsa-miR-193b-3p
- hsa-miR-196a-5p
- hsa-miR-200c-3p
- hsa-miR-21-5p
- hsa-miR-221-3p
- hsa-miR-24-3p
- hsa-miR-26a-5p
- hsa-miR-26b-5p
- hsa-miR-29b-3p
- hsa-miR-29c-3p
- hsa-miR-30a-5p
- hsa-miR-30c-5p
- hsa-miR-30e-5p
- hsa-miR-32-5p
- hsa-miR-324-3p
- hsa-miR-324-5p
- hsa-miR-328-3p
- hsa-miR-330-5p
- hsa-miR-335-5p
- hsa-miR-340-5p
- hsa-miR-34a-5p
- hsa-miR-421
- hsa-miR-423-3p
- hsa-miR-423-5p
- hsa-miR-424-5p
- hsa-miR-484
- hsa-miR-505-3p
- hsa-miR-505-5p
- hsa-miR-562
- hsa-miR-615-3p
- hsa-miR-708-5p
- hsa-miR-744-5p
- hsa-miR-877-3p
- hsa-miR-92a-3p
- hsa-miR-93-3p
- hsa-miR-93-5p
- hsa-miR-941
- hsa-miR-99a-5p

microRNA set: GO0016925 protein sumoylation
